microRNA set: base-excision repair gap-filling
Species: Homo sapiens
Database: miEAA, miRPathDB GO Biological process mature

microRNAs (1):
hsa-miR-193b-3p
